Organism: Rattus norvegicus
Source: Reactome, Enrichment Map gene sets
Note: members projected from human orthologs

Genes (24):
Eda, Eda2r, Edar, Edaradd, Lta, Tnfrsf11b, Tnfrsf13b, Tnfrsf14, Tnfrsf17, Tnfrsf18, Tnfrsf1a, Tnfrsf1b, Tnfrsf25, Tnfrsf4, Tnfrsf8, Tnfrsf9, Tnfsf11, Tnfsf13, Tnfsf13b, Tnfsf15, Tnfsf18, Tnfsf4, Tnfsf8, Tnfsf9

Pathway: TNFs bind their physiological receptors
Identifier: 10186547
